Organism: Homo sapiens
Source: TISSUES (Jensen lab), knowledge channel; confidence from 1 to 5
Aspect: BrendaTissueOBO

Genes annotated directly: confidence 4, UniProtKB-RC (789):
ERAP1, GRN, UGT1A1, HNRNPU, PDE4A, EXOSC10, ADRA1A, IGF2R, CASP10, SSNA1, DUT, PUDP, ZFPM1, MERTK, HP1BP3, SKP1, TREM1, NIBAN1, PLCG2, URB1, CD59, ITGB7, HR, CD9, TP73,
MT-CYB, C1QA, HNRNPD, AP1M1, NFKBIA, PRTN3, TCAIM, NRTN, ENO1, SF1, EIF4A3, PRPS1, MYO9B, FUT5, FPR2, ALDH1A1, VSIR, CXCL13, FYN, MS4A3, TNFRSF10D, KBTBD8, CDK5RAP2, IFNA21, HUS1,
ESM1, OFD1, AZU1, CEACAM1, ZNF785, RC3H2, PTGES3, S100A12, RIPOR2, MTCP1, BLTP1, IL18BP, KIF4A, IRF8, MPHOSPH6, KIR3DL1, GAB3, CCKAR, PDHA1, CD58, LCP1, PPIG, CXCR3, ACTR3, CHUK,
SMAD6, IL13, CMC4, IL9, PSIP1, TNFRSF1A, ZFYVE19, NT5E, I3L1I5_HUMAN, OASL, MBD1, GPX3, PGRMC1, GSR, KIR2DL3, PRF1, BRD8, EVL, NOMO2, TMEM40, TRMO, RIN3, CCNK, CASP7, RACK1,
HRH4, CAPZA1, MYO1F, CCHCR1, ACAP2, DNAJC3, FLVCR1, H2AC20, PMP22, AGO3, PIK3C2B, MACROD1, CTSG, UBR1, LY6E, TCF7, S100A9, ARG1, SLURP1, SULT1A4, NHERF1, RAB3D, TXN, NEK2, PCBP1,
CXCL1, ERN1, SIGMAR1, PPIL2, AGTR1, MAP2K1, BDNF, PPP1R12A, SMAP2, IDS, RPS6KA3, PSMA3, RBM14, IL1R1, STK10, HLA-DRB1, CEP70, ELP2, ATR, DMTN, MECP2, SLF2, WIPF1, FUT4, GLO1,
TBC1D10C, CASP3, CCL17, VIPR2, HPGDS, CSF1, ZSCAN29, RUNX1, TLE5, FLT3, APAF1, GNAQ, KTN1, CD33, BMI1, PCMT1, CORO1A, CEP135, TPD52L2, CD1A, APC, RO60, NGF, SULT1A3, MYH9,
RASGRP1, PPBP, CD226, PF4, LDHB, MAP3K1, TSC2, SCO2, CD99, EDRF1, BCLAF1, FGD2, HMGN2, THRAP3, PTPN2, VNN2, ACP2, CYB5A, MTREX, RFX5, TPI1, XPR1, RNF166, CCDC86, MAL,
CAT, ETV7, SRP19, CHAT, LPA, RAPH1, EPB41, ATP1A2, CCDC22, CLEC2D, CEBPG, NUMA1, DGKA, PTPN11, SERPINB2, KIAA0586, ACR, IL33R, TLR5, CCR1, LGALS1, MPO, VPS45, TRAF3, CLEC17A,
BANP, NELFE, ICOSLG, CDC42, H3BML4_HUMAN, CAVIN2, AP2B1, GPSM1, NFATC1, MED25, EEF1D, CDX2, IFNL3, COX6B1, PTPRC, TIA1, THUMPD1, LILRB1, RYR3, RUNX1T1, FAT1, MAP4K5, IL37, HAUS2, SIRPA,
TCF4, CTDSP2, SNTB1, RAC2, C9orf78, PRDX2, ALOX15, UMPS, CFL1, LSM14A, GZMK, MARK3, CD99L2, CCL3L1, NLRP1, COG4, RELB, ZNF213, HERC6, CEP164, ARF6, KLK3, LCK, MYOC, DRP2,
P2RY2, SLC49A3, KIR2DL1, TFE3, RBM14-RBM4, SRSF9, NSFL1C, CXCR4, FN1, TRIM28, CEACAM3, PRKAR1A, ARG2, SF3B2, BMF, FANCD2, MYO7A, NR3C2, AXIN2, MDH1, RPS21, NFKBIZ, RHCE, TNFSF13B, CEP72,
S100A8, CHKB, POU2AF1, CFLAR, SH2D1B, FAAP100, FCGR3B, AHNAK, ITGAE, FASTK, E2F3, USP4, RSL1D1, MPP1, CASP8, OPRL1, PIK3CD, GSTM4, ZBP1, PLBD1, SPOUT1, CDS1, RNF6, SDCCAG8, OSM,
ABCB9, CLEC7A, ANO10, RNF19B, SERPINA1, SIPA1, RFXAP, PLEK, STX4, CXCL11, GZMA, C1S, IFNAR2, BCL2A1, CCNG2, GCA, GP1BB, DOK4, CROCC, CTLA4, FPGS, CCNO, ATP10D, SMC3, LANCL1,
IL12RB2, LILRB2, ITGA6, DNAJC17, EPN1, GRB2, TIMM17B, GRM3, MT1E, KCNA3, CDK11B, ZAP70, PCM1, SORL1, SLBP, TRPV2, SP110, PEAK3, AAK1, ZNF688, NLK, CCL3, OXA1L, ZFP91, THNSL2,
MAP2K3, SEMA4D, CARD19, DCSTAMP, ADD1, ATXN7, ADAP2, PIGT, LRCH3, CD2BP2, PTPN7, NAIP, EPB41L2, PRCC, TLX1, PRORP, H0Y2Z6_HUMAN, HAUS5, ADD2, PTCRA, RFXANK, FXYD5, RPL4, APBB1IP, PDGFRA,
VPS13A, NAT1, IFI16, SELL, CEP350, CEP63, MMP9, MEN1, GANC, LARP4B, TESPA1, A8K854_HUMAN, OSGIN1, NFIL3, HBB, BIN2, IFNA1, JUP, CEP290, HHEX, SORT1, SLC7A5, RPS11, MCM2, CRLF2,
HDGF, IFNW1, PARVB, FCGR2B, TNFSF11, CLEC10A, SF3A1, GNA11, THOC1, FOXM1, BPI, LRRFIP2, LPAR6, MATK, REV3L, DIS3, FHL2, ELANE, PREP, DUSP7, CD47, SIGLEC1, NLRP12, CYP4F2, ARHGDIB,
AIF1, CHD2, HMGN1, IRAK3, IL27RA, ARHGEF39, NLRC4, TRIM21, CEP43, MATR3, SKAP2, FNBP1, LY86, PTK2, CEP131, PARD6A, PEX19, THEMIS2, RALGPS2, IFNA17, MMP8, PIP4K2A, ACTN4, ST3GAL4, TOR2A,
IL1B, STAMBP, SLAMF1, ZC3H18, N4BP2, P2RX5, VNN3P, ATP6V1A, CD300LD, CD300E, KLF11, STRIP1, GATA3, ADAM17, PARG, SIRPG, ILF3, SIRPB1, CD14, RET, AHCTF1, PSEN1, TUBB3, ARHGDIA, NUCKS1,
SAP25, TNIP3, ANK1, LTC4S, PRSS21, VIM, ENO2, FOLR3, CHEK2, BTF3, HNRNPA1, NTF3, HSP90AA1, TNFRSF17, TCFL5, CD93, RNF41, CCL5, HGF, ARHGAP45, TLR2, TMSB4X, POLE, RALY, TPP2,
CXCL3, ITGB2, WAS, HNRNPC, STOM, DGLUCY, ENAH, GATA1, ALDH6A1, CTR9, REV1, STAMBPL1, PLSCR1, HAUS4, IL17RA, PLCG1, STIM1, IL13RA1, ALMS1, FASLG, CEP68, SELPLG, OTUD7B, ABCB10, FBP1,
GPR171, CCL3L3, BAG1, UBE2D2, MKKS, LMO7, CRNKL1, DAZAP2, KCNE1, NFATC4, SOX6, SLC35A2, SH2D2A, KANSL1, CLIP1, MED15, TFAM, HDAC1, H3BPM9_HUMAN, IWS1, SCARF1, CD40, YWHAQ, SNRNP27, TRDMT1,
MAP3K11, KIF2C, SASS6, ACES_HUMAN, RBM25, TYR, JPT1, CEP192, FLNA, PRPS2, PRKCSH, SPN, CASP6, SAFB2, TM9SF1, EIF5B, CEP76, DLGAP5, CXCL5, RCSD1, PON1, NXF1, HMGA1, RIPK3, NCR2,
PLEC, MKNK1, CXCR5, ZNF43, PILRB, MSX1, IL17A, VPS9D1, SIGLEC8, CAP1, CCDC6, PGK1, GCH1, PDS5B, KRT19, GFUS, USP14, KAT5, LPAR3, MT1H, SH3KBP1, MPHOSPH9, MTNR1A, CD27, EGR3,
CYSLTR1, PIP4P1, OAS3, VCPKMT, IRF2, NFAM1, IL10, KDM2A, RCC2, LTB, TSPAN7, SLAMF8, CCP110, SRRM1, MLL4_HUMAN, HGD, FIP1L1, EPOR, SH3BP1, COG3, CD28, MS4A1, TSC1, SEC63, TOP2B,
TNFRSF18, SMARCC2, PNN, CXCL9, CRACR2B, PTPRCAP, CASP9, EDC4, CXCL8, CHST15, HDAC3, CCR3, E9PJC4_HUMAN, IFT81, M6PR, UTP18, SNAP23, CD244, FANCA, SAMHD1, VDAC1, PIK3R5, FGFBP2, DPP3, GSC,
CD164, APP, TMPO, PCSK5, BLVRB, TRAIP, CCL23, BHLHE40, CD44, CCL4, LILRB3, CD8B, NFKBID, C1QC, SNRNP200, LIG1, HCAR3, SNX20, CCNY, IPO5, GLA, STAP1, NCOA6, PTK2B, RIN2,
ALDH5A1, DOCK2, STAM, FAS, G3BP1, SYTL1, CHAF1B, IFNA13, GMPR2, MAP3K8, RUVBL1, FOLR1, PTAFR, BRD7, FAF2, ACIN1, CD5, FKBP4, IL23R, LILRB4, XPNPEP1, UBA52, GLG1, NFATC3, YIF1A,
LCN2, MAP2K6, CYB5R3, CYP4F3, VPS13B, TSC22D3, KLF6, LITAF, EPB42, CEP57, SSR4, SBF1, MPHOSPH8, HSPA4, HIRIP3, GTF2H2, CST5, SLC2A6, AZGP1, APEX1, S1PR5, GZMB, RASGRP4, FARSA, CAPN8,
MGAT2, ATP2B4, SCAF11, ADRB2, CST3, TCEA1, RBM17, PSMA7, MGRN1, MEFV, CD82, MECOM, NDFIP2, TOMM40, SP3, PPP1R8, LMNB2, CLASP2, TNIP1, MAP3K2, PRDX6, CCRL2, FMNL1, CEP78, PLXDC2,
IFNL2, NR1D2, BIN1, TRAF2, NOD2, APOBEC1, ARIH1, ATP2B1, OAS1, SDCBP, ABI1, ITPR1, LSP1, MKNK2

Term: hematopoietic cell
A blood cell.
Identifier: BTO:0000574
Parent terms: part of blood
Child terms with annotated genes: erythrocyte (33); leukocyte (734); mononuclear cell (97); phagocyte (98); marrow cell (92); erythroid cell (5)
